# C16orf52

Organism: Homo sapiens
Source: miEAA, miRTarBase mature

microRNAs (63):
- hsa-let-7a-2-3p
- hsa-let-7c-3p
- hsa-let-7g-3p
- hsa-miR-106a-5p
- hsa-miR-106b-5p
- hsa-miR-1237-3p
- hsa-miR-1248
- hsa-miR-1277-5p
- hsa-miR-129-5p
- hsa-miR-1468-3p
- hsa-miR-146a-5p
- hsa-miR-146b-5p
- hsa-miR-153-3p
- hsa-miR-153-5p
- hsa-miR-17-5p
- hsa-miR-192-5p
- hsa-miR-20a-5p
- hsa-miR-20b-5p
- hsa-miR-216b-5p
- hsa-miR-3174
- hsa-miR-329-3p
- hsa-miR-330-3p
- hsa-miR-3606-3p
- hsa-miR-362-3p
- hsa-miR-3941
- hsa-miR-410-3p
- hsa-miR-4422
- hsa-miR-466
- hsa-miR-4672
- hsa-miR-4698
- hsa-miR-4719
- hsa-miR-4789-3p
- hsa-miR-4789-5p
- hsa-miR-493-5p
- hsa-miR-495-3p
- hsa-miR-5011-5p
- hsa-miR-513a-3p
- hsa-miR-513c-3p
- hsa-miR-519a-3p
- hsa-miR-519b-3p
- hsa-miR-519c-3p
- hsa-miR-519d-3p
- hsa-miR-520g-3p
- hsa-miR-520h
- hsa-miR-526b-3p
- hsa-miR-526b-5p
- hsa-miR-545-3p
- hsa-miR-548p
- hsa-miR-5688
- hsa-miR-589-5p
- hsa-miR-603
- hsa-miR-605-5p
- hsa-miR-6134
- hsa-miR-656-3p
- hsa-miR-6715a-3p
- hsa-miR-6768-5p
- hsa-miR-6868-3p
- hsa-miR-7153-5p
- hsa-miR-7854-3p
- hsa-miR-8063
- hsa-miR-8485
- hsa-miR-921
- hsa-miR-93-5p
